PAX9
Homo sapiens, miEAA, miRTarBase mature

microRNAs (10):
hsa-miR-92b-3p, hsa-miR-363-3p, hsa-miR-101-5p, hsa-miR-32-5p, hsa-miR-137-3p, hsa-miR-25-3p, hsa-miR-92a-3p, hsa-miR-624-5p, hsa-miR-3907, hsa-miR-367-3p
